mitochondrial complex V (ATP synthase) deficiency nuclear type 3
Rattus norvegicus, Rat Genome Database disease ontology annotations

A mitochondrial complex V (ATP synthase) deficiency that has material basis in mutation in the ATP5E gene on chromosome 20q13.

Identifier: DOID:0060332
Synonyms: ATP5F1E-RELATED CONDITION; ATP6V0A4-RELATED CONDITION; DECREASED ACTIVITY OF MITOCHONDRIAL ATP SYNTHASE COMPLEX; MC5DN3; mitochondrial complex V (ATP synthase) deficiency, ATP5E type
Parent terms: is a mitochondrial complex V (ATP synthase) deficiency
Evidence codes: ISO sequence orthology

Genes annotated directly (2):
- Atp5f1e (ATP synthase F1 subunit epsilon): ISO from OMIM
- Atp6v0a4 (ATPase H+ transporting V0 subunit a4): ISO from ClinVar PMID:25741868
